Organism: Homo sapiens
Source: DisGeNET, all sources
Class: Disease or Syndrome

Score below 0.1, mostly text-mined (164):
IL10, IL5, IL9, TLR4, IL33, CRP, HSP90AA1, IFNG, IL1B, IL2, IL3, NOS2, SERPINA1, TGFB1, TNF, HPGDS, TLR9, HDAC8, MYDGF, IL25, ACP1, ADRB2, AKT1, ANXA13, APP,
ATOH1, BLM, TSPO, CALR, CASP1, CD1B, CD19, CHIT1, CHRM3, COL9A1, COL9A2, COL9A3, COMP, CSF2, DEFA1, DHODH, EPHA2, ELAVL2, EPHA8, PTK2B, FCER2, FCGR3A, FCGR3B, FGFR4, GAPDH,
GH1, HLA-G, HMOX1, HRH1, HSPA4, HSPA5, IFN1@, IFNA1, IFNA13, IFNGR1, IL1A, IL4, IL6, IL9R, IL15, IL15RA, IL18, INSRR, IRF3, IRF4, ITGA2, LDLR, LEP, LGALS1, LGALS3,
LMNA, LTB, TACSTD2, MB, MBL2, MMP9, MPO, MSMB, MST1, MST1R, MT-CO1, MYB, PNP, OLR1, P2RX7, P4HB, POLA1, ABCB1, PIK3CA, PIK3CB, PIK3CD, PIK3CG, PLG, PPIA, PRKAA1,
PRKAA2, PRKAB1, PTGS1, RAC1, RNASE3, RPS12, S100A1, S100A12, S100B, SCN8A, SCO1, SMARCB1, STAT6, TEP1, THBS1, TLR3, TOP1, TRAF6, WNT5A, RNASET2, TNFSF10, TNFRSF18, PPIG, GGPS1, PRDX6,
IL24, CHP1, SIRT2, DKK1, AMACR, SLC7A11, PRDX5, NOC2L, CHORDC1, IL37, COQ2, FLVCR1, BLNK, PADI1, ASAP1, FOXP3, SH3GLB1, SELENOT, LGALS14, CXCL16, IL21, PDIA2, SETD7, ITFG1, TMPRSS13,
IL38, GPT2, LMLN, TXNRD3, GBP5, HSPB6, PDIK1L, PCSK9, MIR222, CALHM6, MIR451A, NCF1, DEFA1B, LINC01672

Disease: Parasitic Diseases
UMLS: C0030499
